Organism: Homo sapiens
Source: Harmonizome dataset Pathway Commons Protein-Protein Interactions
Set type: interacting protein
Association: protein-protein associations from low-throughput or high-throughput protein-protein interaction data
Measurement: association by data aggregation

Genes (745):
CHTF18 MRPL12 RPN1 GRSF1 ISCA1 COX11 TUBG1 ERCC3 PSMA5 HDAC2 CAMK2D PTPN14 SRP68 MRPS31 XRCC6 POLRMT SERPINH1 RTN4 AP2M1 NOP56 COPA HLA-C CDYL PSMB3 DDB1
TBC1D15 PSMA2 DYNC1LI1 PTCD1 PSMB1 MED25 HSPB1 DNAJA2 MRPL44 CLCC1 TRIP13 NEFM TRMT61B TCEAL2 CCT3 PTOV1 MTG1 UBE3C VARS2 ATAD3B NDUFA9 CDC37 KEAP1 AGPS NDUFA8
PSMB5 PHB2 GPAT4 NDUFS6 USP12 DLD NDUFB3 MCM7 MRM3 RAB5B MRPL19 MYBBP1A ERBIN QPCTL ECH1 MRPS5 HSPA1L SRM UBA52 HEATR1 MRPL15 TOMM70 ATP5F1C NDUFA5 FARS2
NBR1 ERLIN2 PCBP1 STOML2 SUCLG1 RPL13 NDUFB10 CDC45 INA SARS2 PIKFYVE XRCC5 HELLS MTPAP GOLGA2 NUP205 ECI1 CDK19 HNRNPK RCC1L S100A8 EP400 TFAM KPNA2 RFC3
P4HA1 MRPS9 HK1 NLRX1 FHL2 ATP5F1A CPSF7 PCCB MED14 DCXR MOV10 IMMT PPT1 COPB1 DHCR7 RAB7A MRPL46 CHCHD1 MSH2 SMTN ATP2A2 SLIT2 YWHAZ SLC3A2 TEFM
MMS19 RAB2A TARS2 LLGL1 RUVBL2 ARF4 C1QBP POLE RAD23B P4HA2 NDUFB5 SMC4 SLC25A6 DDX1 TUBA4A IPO13 AFG3L2 TUFM YWHAG SLC25A13 CAVIN3 PPP6C LAGE3 YWHAB SDHA
HAX1 MED17 COXFA4 ATP5PD RDH13 MRPL54 GPC4 SCCPDH AFAP1 PLK1 ANXA1 USP46 NDUFS7 MRPS17 VDAC1 SLC7A5 MICU2 OPA1 EIF3I HIGD1A RBMS2 RPN2 RPL14 NDUFA10 ADRB2
TOR1AIP1 RBPJ BCR TWNK POLD1 IRS4 RCN1 PDLIM7 DDX17 YBX1 TRMT1L SEC22B PUSL1 MTX1 HADHA PMPCA TM9SF4 METTL17 UBR2 U2SURP SQOR CIP2A CCN1 CAPZB MRPL4
SDF2L1 ACSL3 ENPP1 MRPL17 YWHAE MRPL22 CKAP4 ZNF121 ATP1A1 PUS1 MRPL51 RARS2 TSN NDUFV3 BCAP31 NDUFS5 MED15 MRPL1 BLOC1S5 UQCRFS1 PDK3 SMC3 ACTC1 TUBA1C CHEK1
MRPS30 NONO MSH6 XPOT TRAP1 GTF2I RAF1 PGRMC1 ATP5MG SMARCA5 HUWE1 MRPS15 NDUFC2 IQGAP2 ALDH2 THNSL1 CHD4 ADIPOR1 NABP2 ME2 MRPS18A TTC27 NDUFS4 TXN HSPH1
NDUFA7 CANX NDUFA11 MED24 PELO LPCAT1 YWHAQ FBL MED8 TUBB4B RNGTT GLG1 GTF3C1 ASPH CCT4 MMUT ARL8B ARFGEF2 PSMC3 VDAC3 CTPS1 SUCLG2 NCLN IDH3G ABCB7
NDUFAF4 CCNC HSPA8 SACM1L PRPF6 PLEC MYO9B PNPT1 SH3BP4 RAB5C TNPO1 MRPS11 DPM1 EMD HADHB MCAT SUCLA2 NDUFB8 RPS27L HSPA1B MRPS14 SLC25A5 TUBA1B HDAC1 MRPS27
MED16 VARS1 MRPS6 MAX MTDH WDR77 CERS1 HNRNPDL SLIRP DNAJB11 GDPD1 WDR48 FBXW7 RPL3 TFB1M MRPS28 SLC25A4 DHX30 ESYT1 CLPB MRPL24 UNC45A PSME4 UQCRC2 AARS2
MRPL13 FASTKD2 CALM1 MRM1 ACOT9 MED29 MRPS7 RFC2 TOP1 SPTLC2 STT3B ATR HECTD1 PHLDB2 NGRN TSNAX CBFB MRPS10 SLC25A12 MYO5C ESYT2 ARHGEF2 RAD54L2 ACADVL FASTKD1
FAR1 CUL3 MALSU1 RAB4A MMAB ATP5PB ECSIT PHB1 ELP1 DDX52 IGF2BP3 TUBGCP2 LRRC59 F7 GANAB PSMA7 OXA1L MCCC2 RPP30 DHX15 NDUFS8 MDN1 IPO9 PTGES2 NOMO1
MRPL21 DDOST DDX20 SRPRB EIF4ENIF1 MRPL43 AUP1 CHCHD3 SFXN1 DIMT1 AASS TRRAP TIMM50 IGF2BP2 TRIM21 FTSJ1 MAPKAP1 NEK9 PSMA1 ACSL1 KLHDC2 GADD45GIP1 MRPS18B MRPS25 MRPS34
AGK CLPX PRKAR2A NUP155 PPP1CA CAD PGRMC2 PSMA3 NOP58 ACSL4 MED20 MED23 TRIM28 MRPL37 MICU1 MRPL38 NDUFV2 MRPL14 UBD MRPS16 MARS1 MRPL39 TCF12 IRAK1 COX4I1
MRPS2 RDH11 GCDH DBT MOGS SQSTM1 SHMT2 SPTLC1 TMX1 ACTL6A KARS1 CYP51A1 YWHAH RAB6A VCP MRPL2 DYNC1I2 IQGAP3 IDH3B NDUFS3 PSMB4 NSUN4 CRNN ARL1 ACOT8
MRPS22 SLC25A1 POLDIP2 CCT8 VAC14 PLOD3 MRPL49 HMOX2 AKAP8L SUPV3L1 PARS2 EIF3E SAV1 MRPL18 EIF4A1 NDUFV1 PRORP ETFA SCFD1 IGF2BP1 MRPL20 ATAD3A CCT2 DNAJB12 ARFGEF1
APMAP KRT4 SSR4 FN1 DHRS7 DDX3X FLNA APP OSBPL8 P3H1 PSMC4 CAVIN1 SSBP1 RNF130 PSMC6 KPNA4 SCRIB UBC FAF2 LGALS1 PRDX5 MED12 SCAMP3 EFTUD2 DYNC1LI2
HSD17B10 MARK2 MRPL58 FLAD1 COPG1 GLUD1 TMED9 CSTF1 PYCR2 MRPL50 NDUFAF3 CEPT1 RUNX1 TP53 ALB COMT ANXA2 SMC1A LRPPRC TF PSMC1 CCT5 NDUFA13 RFC5 NDUFA2
PRKCI GNPAT RAI14 EPHX1 MRPS24 MED13 AKAP8 ATP5PO TMLHE ERAL1 ADNP AGO2 SMARCC1 POLR2B IDH3A RAB11A HASPIN MRPL16 SDF2 GLDC PMPCB NUCLEOLIN TMPO DIP2B SARS1
HARS2 NUP210 SLC25A11 ASS1 MRPL55 MSH3 HNRNPA0 MRRF DNAJB6 MYC HACD3 PHLPP1 NUP133 MED9 SMC2 GALK1 GTF3C3 RARS1 OAT STT3A TMEM161A GTPBP10 ACAD9 MRPL32 LONP1
LMBR1 EPDR1 MTRES1 PSMA4 VIM FANCD2 MRPL40 KRT73 MED26 MTIF2 DDX28 NME4 MRPL3 COPG2 SKP1 HBB PSMD2 RAB8A YARS2 CAPRIN1 PRDX4 MRPL28 DHRS7B PTCD3 TRMT2A
DNAJA1 IPO4 UQCRC1 RUVBL1 TTI1 NPEPPS RIF1 LETM1 ETV3 STK4 EPPK1 RPUSD3 HNRNPF H2BC13 RNH1 CLPTM1 SPAG5 ATP1B3 XPO1 EMILIN3 MCU NDUFB7 VAT1 MRPL10 FOSL1
COPB2 MRPS26 HLA-H HSD17B12 FBXW8 NSDHL PFKP HACL2 MRPL47 ATP5F1B MRPL11 ACTG1 COQ8A IPO8 NIPSNAP1 RAB14 PGAM5 MZT2B MED13L CCT6A TNFRSF14 MRPL53 TRUB2 NDUFA12 ATP5MF
TCP1 NDUFB11 SLC25A3 TRMT10C ZNF281 YME1L1 MRPL41 MED27 TOP2A CSE1L MON2 MRPL48 SLC25A18 MRPS23 PSMD4 PSMC2 STK3 CPT2 MRPS35 GTF3C2 KCND3 PRKN MRPS21 XPO5 SRP72
CEP78 B3GNT1 HSPD1 GTF3C4 DAP3 PSMD3 PTPN1 POLR2A FDFT1 TIMM21 NDUFS1 TMEM160 ERC1 RPUSD4 HM13 SNRNP200 GCN1 GRPEL1 TFRC CTNND1 MRPL9 LMNA NUP153 ALDH1L2 HDHD5
NDUFA6 TBCD MRPL27 PHGDH RANBP2 MYO9A FOXP1 ABHD10 SRP9 SLC25A10 ALDH1B1 FBXO6 RBFA CYC1 EEF1G ALDH3A2 DMWD SCO2 NIPSNAP2 NUP93 CYB5R3 DYNC1H1 IPO7 EGR2 SHOC2
MED4 PRKDC ALDH18A1 DNAJA3 SSR1 ATP2B4 NDUFB9 LMAN2 AIFM1 RFC4 WRNIP1 XRN1 NOA1 KPNB1 SEC61A1 HSPA9 CTSB CDK1 TKT TRAFD1

Gene set: NDUFS2
NADH dehydrogenase (ubiquinone) Fe-S protein 2, 49kDa (NADH-coenzyme Q reductase). The protein encoded by this gene is a core subunit of the mitochondrial membrane respiratory chain NADH dehydrogenase (complex I). Mammalian mitochondrial complex I is composed of at least 43 different subunits, 7 of which are encoded by the mitochondrial genome, and the rest are the products of nuclear genes. The iron-sulfur protein fraction of complex I is made up of 7 subunits, including this gene product. Complex I catalyzes the NADH oxidation with concomitant ubiquinone reduction and proton ejection out of the mitochondria. Mutations in this gene are associated with mitochondrial complex I deficiency. Alternatively spliced transcript variants encoding different isoforms have been found for this gene.[provided by RefSeq, Oct 2009] (NCBI Entrez Gene Database, 4720)
Link: http://www.ncbi.nlm.nih.gov/gene/4720
